# PMC9702864-12985 2022 1930 MOESM3 ESM.xlsx-only Covid Up-Gene Id

Organism: Homo sapiens
Source: Enrichr library Rummagene signatures
Set type: gene sets mined from supplementary tables of open-access papers
Resource: https://rummagene.com/

Labelled up (859):
AAGAB, AAMDC, ABCA7, ABHD1, ABHD11, ABHD8, ABITRAM, ACAA2, ACADM, ACAT1, ACO1, ACP5, ACRBP, ACTR6, ADI1, ADORA3, ADPRS, ADSL, AGA, AGER, AIFM1, AIFM2, AIMP2, AKR1A1, AKR1C1,
AKR1C2, AKR1C3, AKR1C4, ALDH2, ALG5, ALG6, ALKBH6, AMPH, ANAPC10, ANAPC13, AP1S1, AP5M1, APBB3, APOBEC3B, APOBEC3D, APOBEC3F, APOBEC3G, APOBEC3H, APOM, APTX, ARFIP1, ARHGAP11A, ARL5A, ARRDC1, ARRDC3,
ARSA, ARSG, ARV1, ASB16, ASNS, ASNSD1, ATG16L2, ATL1, ATP23, ATP5F1A, ATP6V1C2, ATP6V1F, ATPAF1, ATRAID, AUNIP, BAG3, BAK1, BBC3, BCAS2, BCCIP, BCL2L12, BCL7B, BLM, BLVRA, BMERB1,
BMI1, BMP6, BOLA2, BOLA2B, BOLA3, BORCS6, BRCA2, BRIX1, BTG1, BZW1, C2, C5, CACNA1A, CALCOCO1, CALHM6, CALU, CAMK2G, CAMTA1, CASP7, CASP8, CAVIN2, CCDC167, CCDC24, CCDC32, CCDC51,
CCDC73, CCDC82, CCDC97, CCM2, CCNC, CCNG2, CCT2, CCT8, CD1D, CD38, CD47, CDC37L1, CDH23, CDK5RAP3, CDKN2A, CEBPG, CENPM, CENPP, CENPQ, CENPU, CERS2, CFAP119, CFAP92, CFDP1, CHAF1A,
CHCHD4, CHID1, CHPF, CHURC1-FNTB, CIAO2B, CIDEB, CISD1, CKS1B, CLK1, CLN3, CLN5, CMC1, CMPK2, CMTR1, CNP, CNPY2, CNTNAP3, CNTNAP3B, CNTNAP3C, COG4, COL18A1, COMMD1, COMMD3-BMI1, COMMD9, COPS6,
COPS8, COQ7, COX16, COX4I1, CPM, CPPED1, CPT1B, CREB3, CREB3L2, CRTC2, CSF1, CSNK1G3, CSRP1, CTRL, CWC22, CYC1, CYCS, CYP51A1, CYSLTR1, DAP3, DARS1, DCAF13, DCBLD2, DCUN1D5, DDOST,
DDT, DDTL, DDX1, DDX39A, DDX41, DDX60, DENND1B, DENR, DERL1, DERL3, DGKH, DGLUCY, DHCR24, DHX58, DIABLO, DIPK1B, DLEC1, DNA2, DNAJB9, DNAL4, DPAGT1, DPEP2, DPF2, DSN1, DUSP12,
DUSP5, DUT, DXO, DYNC2I2, DYRK4, EAF1, EBNA1BP2, ECE2, ECH1, EDEM1, EEF1E1, EFNA4, EGF, EIF2B2, EIF2B4, EIF2S1, EIF3I, EIF3J, EIF3M, EIF4A1, EMC8, EMC9, EPB41L5, EPSTI1, ERLEC1,
ERP29, ESRRA, ESS2, EXO5, EXOSC8, EZH2, FAAP24, FAM111A, FAM13A, FAM220A, FAM220BP, FAM76B, FANCA, FANCL, FBXL12, FBXO5, FBXW5, FBXW7, FCGRT, FCHSD1, FDXR, FEN1, FH, FIP1L1, FKBP11,
FKBP2, FKBP8, FKBPL, FLI1, FNTB, FOXM1, FOXRED1, FUCA2, FUNDC1, FUZ, FXYD6, FXYD6P3, GALE, GALM, GBP1, GBP2, GBP3, GEMIN7, GET4, GFI1B, GFOD1, GFPT1, GGCT, GIMAP4, GKAP1,
GLB1, GLE1, GLRX3, GMDS, GMPPA, GMPPB, GNG7, GNL2, GNL3, GNPDA1, GORASP1, GPATCH3, GPN2, GPT2, GRAMD1B, GSTK1, GTF3A, GTF3C6, H2AC25, HAUS1, HAUS8, HAX1, HDAC3, HDAC5, HDAC7,
HDDC3, HELLS, HERPUD1, HEXD, HFE, HIBCH, HMG20B, HMGA1, HMGN1, HNRNPH3, HSBP1L1, HSD17B13, HSD17B7, HSP90B1, HSP90B2P, HSPA13, HYAL1, HYPK, IER3IP1, IFI27, IFI27L1, IFI27L2, IFI44, IFI44L, IFIH1,
IFIT1, IFIT1B, IFIT2, IFIT3, IFT27, IGLL1, IGLL5, IL15, ILF2, ING3, ING4, INKA1, INKA2, INO80C, INPP5D, IRAG2, IRF4, ISG15, ISG20, ITGA5, ITGB1BP1, ITM2C, ITPK1, JADE1, JAGN1,
JUN, KAT5, KCTD13, KIAA0319, KIF20B, KIF23, KIF27, KLF3, KLHDC8B, KLHL21, KNL1, KPNA2, LARP1B, LBHD1, LETM2, LGALS3BP, LGALS9, LGALS9B, LGALS9C, LIMD2, LMAN2L, LONP2, LRR1, LRRC37A, LRRC37A2,
LRRC37A3, LRRC37B, LTB4R2, LY6E, LYSET, LYSMD2, MAD2L1, MANBAL, MCEE, MCFD2, MCM2, MCM4, MCM6, MCM7, MDH1, MED21, MEIS1, METTL18, METTL5, MFGE8, MGME1, MICA, MICB, MID1IP1, MITD1,
MKRN2, MLEC, MLH1, MMD, MMP19, MOCS2, MOV10, MPG, MRGBP, MRPL10, MRPL12, MRPL14, MRPL15, MRPL16, MRPL17, MRPL23, MRPL27, MRPL3, MRPL34, MRPL35, MRPL37, MRPL39, MRPL40, MRPL46, MRPL48,
MRPL50, MRPL58, MRPS10, MRPS11, MRPS14, MRPS15, MRPS18A, MRPS23, MRPS33, MRPS5, MRPS7, MT1X, MT2A, MTCH2, MTERF3, MTF2, MTFMT, MTFR1L, MTHFD1L, MTX2, MUL1, MVB12A, MX1, MX2, MYO7B,
NAA20, NAB1, NDC80, NDRG3, NDUFA12, NDUFA5, NDUFA8, NDUFAB1, NDUFAF3, NDUFAF5, NDUFAF6, NDUFB10, NDUFS3, NDUFS6, NEDD9, NEIL3, NFYB, NHSL2, NINJ1, NME1, NME1-NME2, NME2, NME2P1, NME7, NOP9,
NQO1, NSA2, NTPCR, NUB1, NUDC, NUDCD2, NUDT18, NUGGC, NUP37, OAS1, OAS2, OAS3, OASL, OGFOD2, OLA1, OMA1, ORAI3, ORC3, ORMDL1, OTUB1, OVCA2, P2RX4, PAGR1, PAICS, PAN3,
PARD6A, PARP10, PARP11, PARP14, PARP2, PARP6, PARVB, PATL2, PCBD1, PCCB, PCGF1, PCK2, PCNA, PDCD5, PDCL3, PDF, PDHB, PDIA4, PDIA5, PDLIM2, PEX19, PFDN2, PGGHG, PGM3, PHETA2,
PHF19, PHOSPHO1, PIAS2, PICK1, PIGC, PIGH, PIGT, PIGY, PIM2, PIP4K2C, PKHD1L1, PKIG, PKN3, PKP4, PLA2G12A, PLEKHJ1, PLRG1, PMAIP1, PMF1, PMF1-BGLAP, PML, PNKP, POLE2, POLR2E, POLR3GL,
POU2AF1, PPA1, PPCDC, PPIF, PPIL3, PPIL4, PPL, PPM1F, PPP1CC, PPP1R2, PPP1R2B, PPP1R2P1, PPP1R7, PRAF2, PRDM1, PRDX4, PRELID3B, PRKCE, PRKCZ, PRKD2, PRKRIP1, PSAT1, PSMA5, PSMB9, PSMC3,
PSMC4, PSMD8, PSME1, PSME2, PSMG1, PSRC1, PTCRA, PTPMT1, PUDP, PXMP2, PYURF, RAB34, RAB9A, RACGAP1, RAN, RAP1GDS1, RARS1, RASGRP2, RASGRP3, RBM33, RBM45, RBMX2, RCC1, RDH11, REC8,
RECQL4, REEP4, RELL1, RFC4, RFC5, RFT1, RHBDD3, RIGI, RILP, RIN2, RMI2, RNASE6, RNF114, RNF139, RNF166, RNF168, RNF213, RNF25, RNF31, RNF34, RPA3, RPF2, RPN2, RPP25L, RRP36,
RSAD2, RSBN1L, RTCB, RTP4, RUBCN, RXFP2, S100PBP, S1PR3, SAPCD2, SARAF, SASS6, SCAMP2, SCD, SCLT1, SCRN3, SCYL3, SDF2L1, SEC14L5, SEC61A1, SELENOS, SENP5, SENP7, SERPINI1, SEZ6, SF3B2,
SFXN4, SGO1, SGTA, SIRAL1, SKA1, SKA2, SKIC8, SLA2, SLBP, SLC1A4, SLC25A33, SLC25A5, SLC27A3, SLC30A1, SLC35E3, SLC35F6, SLC35H1, SLC38A5, SLC39A11, SLC39A3, SLC3A2, SLC44A2, SLC61A1, SLX1A, SLX1B,
SMAP1, SMC4, SMG5, SMIM24, SMS, SNAI3, SNAPC1, SNN, SNRNP25, SNRPB, SNRPD2, SNUPN, SNX21, SNX22, SOCS5, SP140, SP140L, SPAG7, SPATA6, SPATS2, SPATS2L, SPCS1, SPCS2, SPINT1, SPOP,
SPR, SPSB1, SQSTM1, SRBD1, SRGAP2, SRP72, SRPK2, SRSF3, SS18L2, SSB, SSBP1, SSNA1, SSR4, SSX2IP, ST7, STAG3, STAP1, STARD5, STAT1, STAT2, STMN1, STOML1, STOML2, STT3A, STX18,
SUCLA2, SULT1A1, SULT1A2, SULT1A3, SULT1A4, SYNJ2, SYS1, TAF5, TAGLN2, TAP2, TAPBPL, TBXA2R, TCEAL8, TCF19, TENT5A, TESK2, TGDS, TIAM2, TIMCC, TIMM10, TM7SF3, TMED10, TMEM106C, TMEM123, TMEM175,
TMEM179B, TMEM185A, TMEM205, TMEM214, TMEM219, TMEM222, TMEM230, TMEM273, TMEM80, TMEM9, TMOD2, TNFRSF13B, TNFSF8, TOB1, TOR2A, TOR3A, TP53INP1, TPRA1, TRA2B, TRAPPC14, TRAPPC2L, TRAPPC4, TRIAP1, TRIB3, TRIP6,
TRMT10C, TRNT1, TSLIG3C, TSTD1, TTF1, TTI2, TUBA8, TUFM, TUFT1, TXN2, TXNDC15, TXNDC5, TXNIP, UAP1, UBE2G1, UBE2N, UBE2NL, UBE2V2, UBL4A, UBOX5, UCHL5, UCK1, UCK2, UPF3B, UQCC2,
UQCC4, USP1, USP16, USP39, UTP11, VAMP1, VDAC1, VDAC2, VPS16, VRK1, VRK2, VWA8, WBP1, WDR12, WLS, XAF1, XBP1, XKR8, XPNPEP1, XPO1, XTBD1, YEATS4, YTHDC1, ZBP1, ZC3H6,
ZCCHC17, ZCCHC2, ZDHHC16, ZFPL1, ZFYVE21, ZFYVE27, ZMYND8, ZNF117, ZNF18, ZNF213, ZNF267, ZNF341, ZNF490, ZNF496, ZNF595, ZNF688, ZNF706, ZNF708, ZNF716, ZNF718, ZNF726, ZNF728, ZNF732, ZNF791, ZNF821,
ZNF836, ZNF841, ZNF880, ZNF90, ZNHIT3, ZPR1, ZSCAN29, ZSWIM4, ZWILCH

Study: PMC9702864
